Organism: Homo sapiens
Source: CellMarker 2.0
Tissue: Middle temporal gyrus
Condition: normal

Marker genes (4):
- C3 (complement C3): experiment (PMID 31435019)
- CSF1R (colony stimulating factor 1 receptor): experiment (PMID 31435019)
- CX3CR1 (C-X3-C motif chemokine receptor 1): experiment (PMID 31435019)
- TYROBP (transmembrane immune signaling adaptor TYROBP): experiment (PMID 31435019)

Cell type: Microglial cell, Middle temporal gyrus
Cell Ontology: CL:0000129
Papers: Conserved cell types with divergent features in human versus mouse cortex. Nature 2019 (PMID 31435019)
